Compounds and their targets, Probes & Drugs
Organism: Homo sapiens
Each line gives the genes, then the name.

STAT3 (cellular pActivity 6.42) -> PD142421
STAT3 (cellular pActivity 6.44) -> PD142411
STAT3 (cellular pActivity 6.51) -> PD216201
STAT3 (cellular pActivity 6.59) -> PD142441
STAT3 (cellular pActivity 6.6) -> Galiellalactone
STAT3 (cellular pActivity 6.6) -> PD142427
STAT3 (cellular pActivity 6.74) -> PD142425
STAT3 (cellular pActivity 6.74) -> PD142429
STAT3 (cellular pActivity 6.77) -> PD015685
STAT3 (cellular pActivity 6.8) -> PD142419
STAT3 (cellular pActivity 6.82) -> PD142437
STAT3 (cellular pActivity 6.96) -> PD142409
STAT3 (cellular pActivity 6.96) -> PD142433
STAT3 (cellular pActivity 7.05) -> PD142417
STAT3 (cellular pActivity 7.05) -> PD142439
STAT3 (cellular pActivity 7.63) -> PD142431
STAT3 (cellular pActivity 7.65) -> STAT3-IN-25
STAT3 (inhibitor) -> GOLOTIMOD
STAT3 (inhibitor) -> ATIPRIMOD
STAT3 (inhibitor) -> MOL-4239
STAT3 (inhibitor; biochemical pActivity 5.75; cellular pActivity 5.6); KCNA3 (blocker; biochemical pActivity 5.49) -> WP-1066
STAT3 (inhibitor; biochemical pActivity 6.6; cellular pActivity 5.24) -> TTI-101
STAT3 (inhibitor; biochemical pActivity 6.72) -> YZ-35
STAT3 (inhibitor; biochemical pActivity 7.04) -> compound 16 [PMID: 38526960]
STAT4 (biochemical pActivity 6.44); STAT1 (biochemical pActivity 6.57); STAT3 (biochemical pActivity 7.72) -> SD-436
STAT5A (biochemical pActivity 4.33) -> STAT5-IN-1
STAT5A (biochemical pActivity 5.3); STAT5B (biochemical pActivity 6.81) -> Stafib-1
STAT5A (biochemical pActivity 6.0); STAT5B (biochemical pActivity 6.28); STAT6 (biochemical pActivity 8.22) -> AK-068
STAT5A (biochemical pActivity 6.33); STAT3 (biochemical pActivity 5.41) -> SH-4-54
STAT5A (cellular pActivity 5.22) -> PD216072
STAT5A (cellular pActivity 5.22) -> PD216074
STAT5A (cellular pActivity 5.38) -> PD216034
STAT5A (cellular pActivity 5.68) -> PD216040
STAT5A (cellular pActivity 5.7) -> PD216050
STAT5A (cellular pActivity 5.85) -> PD216026
STAT5A (cellular pActivity 5.94) -> PD216024
STAT5A (cellular pActivity 6.2) -> PD216022
STAT5A (cellular pActivity 6.28) -> PD216044
STAT5A (cellular pActivity 6.32) -> PD216062
STAT5A (cellular pActivity 6.39) -> PD216070
